Organism: Homo sapiens
Source: Harmonizome dataset HPO Gene-Disease Associations
Set type: phenotype
Association: gene-phenotype associations by mapping disease genes to disease phenotypes
Measurement: association by data aggregation

Genes (82):
- PLOD1 (procollagen-lysine,2-oxoglutarate 5-dioxygenase 1)
- MRPS16 (mitochondrial ribosomal protein S16)
- B3GAT3 (beta-1,3-glucuronyltransferase 3)
- GTF2IRD1 (GTF2I repeat domain containing 1)
- FKBP14 (FKBP prolyl isomerase 14)
- KRAS (KRas proto-oncogene, GTPase)
- ALDH18A1 (aldehyde dehydrogenase 18 family member A1)
- B3GALT6 (beta-1,3-galactosyltransferase 6)
- IFT43 (intraflagellar transport 43)
- COL5A1 (collagen type V alpha 1 chain)
- FGD1 (FYVE, RhoGEF and PH domain containing 1)
- TBL2 (transducin beta like 2)
- CD96 (CD96 molecule)
- CHST14 (carbohydrate sulfotransferase 14)
- ANTXR1 (ANTXR cell adhesion molecule 1)
- FGFR2 (fibroblast growth factor receptor 2)
- PTDSS1 (phosphatidylserine synthase 1)
- RPS6KA3 (ribosomal protein S6 kinase A3)
- PITX2 (paired like homeodomain 2)
- FBN1 (fibrillin 1)
- TRPS1 (transcriptional repressor GATA binding 1)
- PEX1 (peroxisomal biogenesis factor 1)
- SLC26A2 (solute carrier family 26 member 2)
- OSMR (oncostatin M receptor)
- HPGD (15-hydroxyprostaglandin dehydrogenase)
- COL5A2 (collagen type V alpha 2 chain)
- MRPS22 (mitochondrial ribosomal protein S22)
- SKI (SKI proto-oncogene)
- SLC39A13 (solute carrier family 39 member 13)
- ZNF469 (zinc finger protein 469)
- ATP6V0A2 (ATPase H+ transporting V0 subunit a2)
- RIN2 (Ras and Rab interactor 2)
- ABCC6 (ATP binding cassette subfamily C member 6)
- COL1A1 (collagen type I alpha 1 chain)
- MGP (matrix Gla protein)
- NSD1 (nuclear receptor binding SET domain protein 1)
- AKT3 (AKT serine/threonine kinase 3)
- SLC2A10 (solute carrier family 2 member 10)
- FOXC1 (forkhead box C1)
- GTF2I (general transcription factor IIi)
- GSN (gelsolin)
- SRD5A3 (steroid 5 alpha-reductase 3)
- FGF10 (fibroblast growth factor 10)
- CLIP2 (CAP-Gly domain containing linker protein 2)
- PTPN11 (protein tyrosine phosphatase non-receptor type 11)
- GORAB (golgin, RAB6 interacting)
- VIPAS39 (VPS33B interacting protein, apical-basolateral polarity regulator, spe-39 homolog)
- PYCR1 (pyrroline-5-carboxylate reductase 1)
- EXT1 (exostosin glycosyltransferase 1)
- RIT1 (Ras like without CAAX 1)
- NAA10 (N-alpha-acetyltransferase 10, NatA catalytic subunit)
- RAF1 (Raf-1 proto-oncogene, serine/threonine kinase)
- NPR2 (natriuretic peptide receptor 2)
- FGF20 (fibroblast growth factor 20)
- SLC6A8 (solute carrier family 6 member 8)
- ELN (elastin)
- EZH2 (enhancer of zeste 2 polycomb repressive complex 2 subunit)
- VPS33B (VPS33B late endosome and lysosome associated)
- BRAF (B-Raf proto-oncogene, serine/threonine kinase)
- BAZ1B (bromodomain adjacent to zinc finger domain 1B)
- MAP2K1 (mitogen-activated protein kinase kinase 1)
- RFC2 (replication factor C subunit 2)
- EFEMP2 (EGF-like fibulin extracellular matrix protein 2)
- HRAS (HRas proto-oncogene, GTPase)
- ATP7A (ATPase copper transporting alpha)
- NBAS (NBAS subunit of NRZ tethering complex)
- PAX2 (paired box 2)
- SLC7A7 (solute carrier family 7 member 7)
- ADAMTS2 (ADAM metallopeptidase with thrombospondin type 1 motif 2)
- COL3A1 (collagen type III alpha 1 chain)
- NFIX (nuclear factor I X)
- TNXB (tenascin XB)
- WDR19 (WD repeat domain 19)
- MEGF8 (multiple EGF like domains 8)
- MAP2K2 (mitogen-activated protein kinase kinase 2)
- COL1A2 (collagen type I alpha 2 chain)
- FGFR3 (fibroblast growth factor receptor 3)
- GGCX (gamma-glutamyl carboxylase)
- FIG4 (FIG4 phosphoinositide 5-phosphatase)
- LTBP4 (latent transforming growth factor beta binding protein 4)
- FBLN5 (fibulin 5)
- LIMK1 (LIM domain kinase 1)

Gene set: abnormally lax or hyperextensible skin
Link: http://compbio.charite.de/hpoweb/showterm?id=HP:0008067
